# drug dependence

Organism: Homo sapiens
Source: DISEASES (Jensen lab), experiments channel; confidence from 1 to 5

A substance dependence that involves the continued use of drugs despite problems related to use of the substance.

Genes annotated directly (3):
- ECRG4 (ECRG4 augurin precursor): confidence 2, TIGA
- AGBL4 (AGBL carboxypeptidase 4): confidence 2, TIGA
- NCK2 (NCK adaptor protein 2): confidence 2, TIGA

Genes annotated directly: confidence 1, TIGA (9):
- ANKS1B (ankyrin repeat and sterile alpha motif domain containing 1B)
- CTNNA2 (catenin alpha 2)
- GARIN6 (golgi associated RAB2 interactor family member 6)
- KAT2B (lysine acetyltransferase 2B)
- LITAF (lipopolysaccharide induced TNF factor)
- PSAPL1 (prosaposin like 1)
- RMI2 (RecQ mediated genome instability 2)
- SGO1 (shugoshin 1)
- SORCS2 (sortilin related VPS10 domain containing receptor 2)

Further genes annotated to more specific terms (141):
- MAML3 (mastermind like transcriptional coactivator 3)
- MAML2 (mastermind like transcriptional coactivator 2)
- CNOT4 (CCR4-NOT transcription complex subunit 4)
- H3C7 (H3 clustered histone 7)
- FURIN (furin, paired basic amino acid cleaving enzyme)
- BTN3A1 (butyrophilin subfamily 3 member A1)
- SHTN1 (shootin 1)
- TENM2 (teneurin transmembrane protein 2)
- FANCL (FA complementation group L)
- RPS6KA4 (ribosomal protein S6 kinase A4)
- NOL4L (nucleolar protein 4 like)
- RPL17 (ribosomal protein L17)
- ENO4 (enolase 4)
- SIX2 (SIX homeobox 2)
- TTC29 (tetratricopeptide repeat domain 29)
- H3C8 (H3 clustered histone 8)
- SEMA3F (semaphorin 3F)
- PTPRF (protein tyrosine phosphatase receptor type F)
- PDE4B (phosphodiesterase 4B)
- RCCD1 (RCC1 domain containing 1)
- LYSMD3 (LysM domain containing 3)
- NT5C2 (5'-nucleotidase, cytosolic II)
- H2BC9 (H2B clustered histone 9)
- EPHX2 (epoxide hydrolase 2)
- HSPA5 (heat shock protein family A (Hsp70) member 5)
- EED (embryonic ectoderm development)
- HIKESHI (heat shock protein nuclear import factor hikeshi)
- SH3GL3 (SH3 domain containing GRB2 like 3, endophilin A3)
- LIPG (lipase G, endothelial type)
- TCF20 (transcription factor 20)
- MTMR2 (myotubularin related protein 2)
- TOX (thymocyte selection associated high mobility group box)
- H2BC10 (H2B clustered histone 10)
- SMIM15 (small integral membrane protein 15)
- BNC1 (basonuclin zinc finger protein 1)
- GBF1 (golgi brefeldin A resistant guanine nucleotide exchange factor 1)
- ASXL1 (ASXL transcriptional regulator 1)
- CATSPERZ (catsper channel auxiliary subunit zeta)
- DPP4 (dipeptidyl peptidase 4)
- LTAP1 (lipid transport auxiliary protein 1)
- SLC60A2 (solute carrier family 60 member 2)
- SEMA6D (semaphorin 6D)
- TMEM170B (transmembrane protein 170B)
- RPEL1 (ribulose-5-phosphate-3-epimerase like 1)
- IHO1 (interactor of HORMAD1 1)
- GPR137 (G protein-coupled receptor 137)
- TANK (TRAF family member associated NFKB activator)
- KCNK4 (potassium two pore domain channel subfamily K member 4)
- HDGFL3 (HDGF like 3)
- C20orf203 (chromosome 20 open reading frame 203)
- CADM2 (cell adhesion molecule 2)
- MAGI2 (membrane associated guanylate kinase, WW and PDZ domain containing 2)
- TRMT112 (tRNA methyltransferase activator subunit 11-2)
- PPP6C (protein phosphatase 6 catalytic subunit)
- H4C6 (H4 clustered histone 6)
- RBM5 (RNA binding motif protein 5)
- NUP210L (nucleoporin 210 like)
- METTL15 (methyltransferase 15, mitochondrial 12S rRNA N4-cytidine)
- CNNM2 (cyclin and CBS domain divalent metal cation transport mediator 2)
- UBAP2L (ubiquitin associated protein 2 like)
- BAD (BCL2 associated agonist of cell death)
- MAN2A2 (mannosidase alpha class 2A member 2)
- RBM6 (RNA binding motif protein 6)
- PLCL2 (phospholipase C like 2)
- FES (FES proto-oncogene, tyrosine kinase)
- CFAP141 (cilia and flagella associated protein 141)
- SORL1 (sortilin related receptor 1)
- KDM4A (lysine demethylase 4A)
- BLM (BLM RecQ like helicase)
- VRK2 (VRK serine/threonine kinase 2)
- SLC38A3 (solute carrier family 38 member 3)
- GNAT1 (G protein subunit alpha transducin 1)
- CEP57 (centrosomal protein 57)
- PITX3 (paired like homeodomain 3)
- GAPVD1 (GTPase activating protein and VPS9 domains 1)
- NCAM1 (neural cell adhesion molecule 1)
- TMPRSS5 (transmembrane serine protease 5)
- C3orf62 (chromosome 3 open reading frame 62)
- ZNF391 (zinc finger protein 391)
- H4C7 (H4 clustered histone 7)
- H3C6 (H3 clustered histone 6)
- LSMEM2 (leucine rich single-pass membrane protein 2)
- CLU (clusterin)
- CNIH3 (cornichon family AMPA receptor auxiliary protein 3)
- RABEPK (Rab9 effector protein with kelch motifs)
- DRD2 (dopamine receptor D2)
- RTKN2 (rhotekin 2)
- TPM3 (tropomyosin 3)
- FRRS1L (ferric chelate reductase 1 like)
- NDUFAF2 (NADH:ubiquinone oxidoreductase complex assembly factor 2)
- POU4F2 (POU class 4 homeobox 2)
- FOXP2 (forkhead box P2)
- ARID5B (AT-rich interaction domain 5B)
- ADGRV1 (adhesion G protein-coupled receptor V1)
- PTK2B (protein tyrosine kinase 2 beta)
- SIX3 (SIX homeobox 3)
- PRC1 (protein regulator of cytokinesis 1)
- ERCC8 (ERCC excision repair 8, CSA ubiquitin ligase complex subunit)
- PLCB3 (phospholipase C beta 3)
- RHOA (ras homolog family member A)
- PSD (pleckstrin and Sec7 domain containing)
- ERC2 (ELKS/RAB6-interacting/CAST family member 2)
- CCDC88B (coiled-coil and HOOK domain protein 88B)
- CHRNA2 (cholinergic receptor nicotinic alpha 2 subunit)
- SCAI (suppressor of cancer cell invasion)
- DYM (dymeclin)
- CAMKMT (calmodulin-lysine N-methyltransferase)
- BTN3A2 (butyrophilin subfamily 3 member A2)
- RUNX1T1 (RUNX1 partner transcriptional co-repressor 1)
- REV3L (REV3 like, DNA directed polymerase zeta catalytic subunit)
- ST3GAL3 (ST3 beta-galactoside alpha-2,3-sialyltransferase 3)
- ESRRA (estrogen related receptor alpha)
- SCARA3 (scavenger receptor class A member 3)
- USP4 (ubiquitin specific peptidase 4)
- SCOC (short coiled-coil protein)
- SEMA3B (semaphorin 3B)
- UNC45A (unc-45 myosin chaperone A)
- TMEM245 (transmembrane protein 245)
- BARHL2 (BarH like homeobox 2)
- HAX1 (HCLS1 associated protein X-1)
- HDDC3 (HD domain containing 3)
- H4C8 (H4 clustered histone 8)
- LSM8 (LSM8 homolog, U6 small nuclear RNA associated)
- PRDX5 (peroxiredoxin 5)
- H1-3 (H1.3 linker histone, cluster member)
- CTNNAL1 (catenin alpha like 1)
- GNAI2 (G protein subunit alpha i2)
- BDNF (brain derived neurotrophic factor)
- BTN2A2 (butyrophilin subfamily 2 member A2)
- ZNF184 (zinc finger protein 184)
- FBXL15 (F-box and leucine rich repeat protein 15)
- IFRD2 (interferon related developmental regulator 2)
- ZBTB20 (zinc finger and BTB domain containing 20)
- SLC4A10 (solute carrier family 4 member 10)
- C18orf32 (chromosome 18 open reading frame 32)
- NFKB2 (nuclear factor kappa B subunit 2)
- ELOVL3 (ELOVL fatty acid elongase 3)
- HYAL3 (hyaluronidase 3)
- ELAVL4 (ELAV like RNA binding protein 4)
- CTTNBP2 (cortactin binding protein 2)
- VAX1 (ventral anterior homeobox 1)

Identifier: DOID:9974
Synonyms: drug addiction
Parent terms: is a substance dependence
Child terms with annotated genes: opiate dependence (11); hallucinogen dependence (135)
